Papolb (poly (A) polymerase beta (testis specific))
Mus musculus, RegNetwork

Targets (6):
- Fip1l1 (factor interacting with PAPOLA and CPSF1)
- Pabpn1 (poly(A) binding protein, nuclear 1)
- Nudt21 (nudix hydrolase 21)
- Pabpn1l (poly(A)binding protein nuclear 1-like)
- Cpsf1 (cleavage and polyadenylation specific factor 1)
- Tcf3 (transcription factor 3)
